# KEA 2015

Organism: Homo sapiens
Source: Enrichr library Enrichr Libraries Most Popular Genes
Set type: genes that appear most often in gene set libraries or data types
Resource: http://amp.pharm.mssm.edu/Enrichr

Genes (114):
- ABL1 (ABL proto-oncogene 1, non-receptor tyrosine kinase)
- ADD1 (adducin 1)
- ADD2 (adducin 2)
- ADRB2 (adrenoceptor beta 2)
- AHNAK (AHNAK nucleoprotein)
- AKT1 (AKT serine/threonine kinase 1)
- APC (APC regulator of Wnt signaling pathway)
- AR (androgen receptor)
- ATF2 (activating transcription factor 2)
- BAD (BCL2 associated agonist of cell death)
- BCR (BCR activator of RhoGEF and GTPase)
- BRAF (B-Raf proto-oncogene, serine/threonine kinase)
- BRCA1 (BRCA1 DNA repair associated)
- CALD1 (caldesmon 1)
- CASP9 (caspase 9)
- CDC25A (cell division cycle 25A)
- CDC25B (cell division cycle 25B)
- CDC25C (cell division cycle 25C)
- CDK1 (cyclin dependent kinase 1)
- CDKN1A (cyclin dependent kinase inhibitor 1A)
- CDKN1B (cyclin dependent kinase inhibitor 1B)
- CEBPB (CCAAT enhancer binding protein beta)
- CFTR (CF transmembrane conductance regulator)
- CHEK2 (checkpoint kinase 2)
- CREB1 (cAMP responsive element binding protein 1)
- CTNNB1 (catenin beta 1)
- CTTN (cortactin)
- DAB1 (DAB adaptor protein 1)
- DCX (doublecortin)
- DNM1 (dynamin 1)
- E2F1 (E2F transcription factor 1)
- EEF2K (eukaryotic elongation factor 2 kinase)
- EGFR (epidermal growth factor receptor)
- EIF4EBP1 (eukaryotic translation initiation factor 4E binding protein 1)
- ESR1 (estrogen receptor 1)
- EZR (ezrin)
- FLNA (filamin A)
- FOS (Fos proto-oncogene, AP-1 transcription factor subunit)
- FOXO1 (forkhead box O1)
- FOXO3 (forkhead box O3)
- GFAP (glial fibrillary acidic protein)
- GJA1 (gap junction protein alpha 1)
- GSK3B (glycogen synthase kinase 3 beta)
- GYS1 (glycogen synthase 1)
- H3C1 (H3 clustered histone 1)
- HDAC5 (histone deacetylase 5)
- HSF1 (heat shock transcription factor 1)
- HSPB1 (heat shock protein family B (small) member 1)
- IKBKB (inhibitor of nuclear factor kappa B kinase subunit beta)
- IRS1 (insulin receptor substrate 1)
- IRS2 (insulin receptor substrate 2)
- JUN (Jun proto-oncogene, AP-1 transcription factor subunit)
- KRT8 (keratin 8)
- LBR (lamin B receptor)
- LIPE (lipase E, hormone sensitive type)
- LMNA (lamin A/C)
- MAP1B (microtubule associated protein 1B)
- MAP2 (microtubule associated protein 2)
- MAP2K1 (mitogen-activated protein kinase kinase 1)
- MAPK1 (mitogen-activated protein kinase 1)
- MAPT (microtubule associated protein tau)
- MDM2 (MDM2 proto-oncogene)
- MET (MET proto-oncogene, receptor tyrosine kinase)
- MYC (MYC proto-oncogene, bHLH transcription factor)
- MYL9 (myosin light chain 9)
- MYLK (myosin light chain kinase)
- NCF1 (neutrophil cytosolic factor 1)
- NFATC3 (nuclear factor of activated T cells 3)
- NFKBIA (NFKB inhibitor alpha)
- NR3C1 (nuclear receptor subfamily 3 group C member 1)
- PAK1 (p21 (RAC1) activated kinase 1)
- PIK3R1 (phosphoinositide-3-kinase regulatory subunit 1)
- PLCG1 (phospholipase C gamma 1)
- PLEC (plectin)
- POLR2A (RNA polymerase II subunit A)
- PPP1R12A (protein phosphatase 1 regulatory subunit 12A)
- PPP1R14A (protein phosphatase 1 regulatory inhibitor subunit 14A)
- PPP1R1B (protein phosphatase 1 regulatory inhibitor subunit 1B)
- PRKCD (protein kinase C delta)
- PRKD1 (protein kinase D1)
- PSEN1 (presenilin 1)
- PTEN (phosphatase and tensin homolog)
- PTK2 (protein tyrosine kinase 2)
- PTPN1 (protein tyrosine phosphatase non-receptor type 1)
- PXN (paxillin)
- RAF1 (Raf-1 proto-oncogene, serine/threonine kinase)
- RB1 (RB transcriptional corepressor 1)
- RBL2 (RB transcriptional corepressor like 2)
- RELA (RELA proto-oncogene, NF-kB subunit)
- RPS6 (ribosomal protein S6)
- RPS6KA1 (ribosomal protein S6 kinase A1)
- RPS6KA3 (ribosomal protein S6 kinase A3)
- RPS6KB1 (ribosomal protein S6 kinase B1)
- RXRA (retinoid X receptor alpha)
- SGK1 (serum/glucocorticoid regulated kinase 1)
- SHC1 (SHC adaptor protein 1)
- SLC9A1 (solute carrier family 9 member A1)
- SMAD2 (SMAD family member 2)
- SNCA (synuclein alpha)
- SPTBN1 (spectrin beta, non-erythrocytic 1)
- SRC (SRC proto-oncogene, non-receptor tyrosine kinase)
- SRF (serum response factor)
- SRRM2 (serine/arginine repetitive matrix 2)
- STAT1 (signal transducer and activator of transcription 1)
- STAT3 (signal transducer and activator of transcription 3)
- STK11 (serine/threonine kinase 11)
- STMN1 (stathmin 1)
- SYN1 (synapsin I)
- TH (tyrosine hydroxylase)
- TNNI3 (troponin I3, cardiac type)
- TP53 (tumor protein p53)
- TSC2 (TSC complex subunit 2)
- VIM (vimentin)
- YWHAZ (tyrosine 3-monooxygenase/tryptophan 5-monooxygenase activation protein zeta)
